Organism: Homo sapiens
Source: Harmonizome dataset GeneRIF Biological Term Annotations
Set type: biological term
Association: gene-biological term associations from literature-supported statements describing functions of genes
Measurement: association by literature curation

Genes (8):
B3GAT3, GXYLT1, EXTL2, IL1B, GXYLT2, B4GALT1, ACAN, XYLT2

Gene list: xylose
An aldopentose, found in the embryos of most edible plants and used in medicine to test for malabsorption by administration in water to the patient. (Chemical Entities of Biological Interest Ontology, CHEBI_18222)
